Set: subjects
Species: Homo sapiens
Database: Harmonizome dataset GeneRIF Biological Term Annotations
Set type: biological term
Association: gene-biological term associations from literature-supported statements describing functions of genes
Measurement: association by literature curation

Genes (1396):
CFHR1, FKBP5, PROC, CHGA, SLC1A1, NEWENTRY, TGOLN2, UCP3, GGT1, ATP2A2, WNT3, PDYN, ENO2, TXN, CD4, APOBEC3G, NR5A1, EPO, SULT1A1, ENG, SOCS3, CD1D, SCN5A, ACSL6, DEAF1,
CD40LG, TNFRSF1B, ATG16L1, RELN, IL4R, PYCARD, AKAP9, CXCL8, AQP4, DKK3, IL17RB, CARD8, HBEGF, BEST1, INHBB, AQP9, CHRNA7, XPC, SCARB1, HMGCR, ATL1, TPH2, PDX1, PTGS1, PSMD9,
CALD1, PNPLA3, MME, ATP1A2, RELA, CNTNAP2, NR3C2, WNT16, SCUBE1, IRS2, CCR2, KLF11, CHIA, NRG1, CACNA1C, DEFB103B, LRP5, VDR, GRIN2B, SLC7A1, PAX8, DEFB1, HLA-A, CYBA, SCN1A,
IRS1, GHRL, TOMM40, HAMP, FASLG, MACC1, ADRA2A, HSD11B1, CMA1, COL2A1, APOD, TOR1A, PRND, GHRHR, SNAP25, SERPINA6, DOK5, REN, VTN, TIMP3, ANKK1, BACH2, ALDH2, IL2RA, CD86,
CYP7A1, TLR3, ARNT, GPT, MPO, DGCR6, GPX3, FAM20C, OPRL1, SP4, LEP, PRKCD, A2M, CD1A, CD74, CASQ1, PABPN1, MTRR, TRIB2, MIF, STH, NR4A2, MICAL1, FABP4, G0S2,
ACADM, CDKN2B, GABRB2, PNLIPRP2, MMP2, THSD7A, NR4A3, SLC6A3, TSLP, FPR1, APOL1, IFNL3, SERPINE1, SIRT3, CCL17, OGG1, ME2, SHBG, MIR499A, CAPN10, SART3, IGF1R, EFEMP1, ERBB3, GSDMA,
THY1, NPPA, PKD2, IL3RA, HTR1D, WNT5A, GRIK4, ACE2, F2R, RRP1B, PARK7, TPSB2, ACO1, MIR218-1, CA2, F8, SHH, U2AF1, B3GAT1, NOD2, NMB, MGP, PRF1, SLC16A1, CST3,
ENPP2, INHA, GRK4, LGALS8, ALDH18A1, HLA-DPB2, SLC2A2, ANGPTL4, GRIN1, APOA5, DPYSL2, TGIF1, TLR5, RUNX1, BRCA2, PCNT, ENPP3, UNC5B, SOX2, PNPO, TREM1, HTR4, IL3, UGT2B17, ACADS,
CYP11B2, TNFRSF10B, WDR36, GRIN2D, ADRA2B, PLA2R1, SNCA, MAPK1, THRA, PCA3, IL23A, CXCR1, ABCC8, INSR, RARRES2, CYP3A5, GABRA5, GABRB3, HRH2, RAG2, TNFRSF11A, PTPRB, GPRASP3, NFKB1, CLOCK,
ATP8B1, OXT, APLN, HMCN1, RIOX2, PTPN1, MX2, JUN, RNASE2, APOC3, WNT4, MET, CHRNE, PTHLH, FAS, MT-ND4, CALCA, CYBB, SREBF2, MC4R, IL6, CYCS, AZGP1, MMP20, RORC,
CPB2, LMF1, CLU, FTCDNL1, GJB2, GATA1, GRK2, ADRB1, ABCC3, CARTPT, NOTCH4, MIR326, SP1, SYK, ICAM1, EXO1, CDIPT, SCGB1A1, PAPPA, FOXP3, IFNGR1, MIR145, ADD1, IFNG, STIM1,
ECE1, ZFP36L2, PGF, CHRNB2, YWHAQ, PECAM1, MUTYH, DGKA, C3, NRAS, COL3A1, WNT5B, PTCH1, ACAN, INPPL1, UCP1, PEPD, FGFR1, CYP21A2, CCR5, F5, RAPGEF3, LPA, LIPG, KCNJ8,
CYP4F2, SMN1, FSHR, SYN3, PTX3, SH2B1, ITGA2B, STXBP1, FGF19, WNK4, TNFRSF10C, PRODH, MUC7, HNF4A, IFITM5, KDR, ZFP36, DRD3, SOST, PAEP, CAMK2G, PSEN2, CCL5, MIR221, TAS1R1,
KEL, C1QTNF1, ADRA2C, MMP1, MYH9, RHD, MIR34A, NOS1, IL13, CDKN2A, GSTM1, SLC2A9, TARDBP, STAT4, KCNE2, KRAS, TRIT1, SPARC, GLO1, PRL, USP24, GAD1, DDC, TBX20, GP9,
TNFRSF10A, TRPV2, MTOR, CD36, CAV1, SPTB, TGFB1, ASAH1, NECTIN4, NLRP3, SNRPN, DES, SFRP5, IFITM1, FOXO1, GIP, PPARG, KCNJ11, DCTN1, HPS4, SPINK5, ABCB1, MAPK3, PENK, SLCO2A1,
HSPB2, F13A1, KLF1, BTNL2, CNR2, TG, PCDH19, MARCKS, CFTR, IL17C, P3H1, ODC1, KISS1, CYP7B1, SIGLEC8, IL1RN, CRP, CA6, IGF1, HOXA10, MECP2, DISC1, LTB4R, GRN, HLA-DRB4,
NPPB, ALMS1, TPI1, POR, NFKBIA, NFE2L2, PLAUR, PMCH, CYP2E1, MEFV, CASP1, ITGAL, IL23R, GABBR1, CYP3A4, S100A8, IVL, NUCB2, AANAT, TREM2, LDLR, LHCGR, RETN, KIF1B, COL1A1,
IAPP, VEGFA, CAT, ADGRG1, CTSS, DRD1, DNMT3B, NR2E3, HLA-B, IL21, F9, TNFAIP3, PTGER4, COL25A1, ABCG1, FASN, E2F1, TRPM8, HTR2A, HSD11B2, SHOX, SELP, HAVCR2, TLR7, PAX9,
TPMT, LTB4R2, FLT3LG, GSK3B, IGF2R, SERPINF1, RNF216, APBA2, ROCK2, CYP19A1, LTA, FLT3, XBP1, MCPH1, LCN2, HRH3, MIR146A, CCL2, ADAMTS4, HSPA1A, LINC00299, GAD2, HLA-DQB1, GADD45B, GRIN3B,
IGHE, EDNRA, IGFBP7, GATA6, CD46, CYP46A1, GRID1, IL17A, GNAI2, TRPM7, UCHL1, ATP7B, JAK2, RAMP1, SATB2, CCL18, CXCL1, TNFSF12, HRH1, HTRA1, IL6R, PID1, HLA-DRB1, F2, CYFIP2,
IDO1, PLCE1, CYP2D6, GBA1, HCRTR2, BLVRA, OTOF, LEPQTL1, TEK, SKI, NOD1, TEX28, ENPP1, IFNA2, MIR328, MLN, PPARD, LDLRAP1, HTR1A, MGLL, STX1A, DAGLA, NECTIN3, CNGB3, F11R,
YWHAH, MUC1, CALCR, CD14, MIR21, SLC19A1, CRTAP, CD200, PGAM1, STEAP4, UTS2R, ALDH1A1, HEXA, CD81, F7, GSTZ1, PCK1, ST2, TPSAB1, ALOX5, SYNGR1, PTGS2, PDE4D, TALDO1, G6PD,
MAPK7, GPIHBP1, PPY, LDOC1, ITGAX, GABRE, CD209, MAPK11, RAG1, DMPK, FABP2, PAH, ERBB2, IGFBP3, IRF8, PDCD1, THRB, IL25, NR1I2, DTNBP1, BMP7, ITGAM, TNFRSF1A, CBS, ACP1,
ORAI1, IMPDH2, C4B, AIRE, MYH1, ABCC2, THBS1, RBBP9, OXTR, CXCL9, C9orf72, PVALB, MT-ND1, PINK1, HLA-DPB1, COL18A1, IFNA1, PPARGC1A, ADH1C, CLCA1, MTHFR, BRAF, DYRK1A, ALB, TF,
STRA6, REG4, ESR2, IGF2, SLC26A4, GH1, NEGR1, NPC1L1, FLT1, FGG, AIP, CETP, BTN2A1, DLK1, CDK5R1, TBX21, SERPINA3, TYK2, PRKAR1A, TNFSF13B, GJB6, SELL, GSTO1, IGFL1, IGSF1,
CD163, CNR1, ZFP36L1, SCNN1A, MSLN, NCAM1, HSPB1, XPNPEP2, CGB3, LIPC, HSPA2, CYP24A1, STAT3, HSPD1, TFPI2, PAK1, HHIP, ADRB2, WNT7B, OPTN, CYP3A7, MIR222, CFHR3, SSTR2, TLR4,
CHRM3, IL1B, AGR2, ASPN, AHSG, ACE, TACR1, RHOA, FABP3, ADH1B, G6PC2, TAS1R3, CHMP2B, SELPLG, IL31, IL18, MMP7, CXCL12, FADS2, RANGRF, CYP1B1, VKORC1, HGF, ACTN3, ADGRL3,
GRIN3A, SELENOS, CYP17A1, RARB, ASPM, CHIT1, CD80, CYP2A6, HDAC4, CFH, AGTR2, GNAS, CCNA1, DYT13, PBX1, GABRA2, PCLO, USH2A, TNNI3, MMP9, BDNF, PRKN, FTO, EIF2AK3, NLRP12,
PON1, RBP4, ADIPOR2, ABCC11, PHEX, GULP1, DNMT3A, ACKR1, HFE, FOXC2, MRC1, AVPR1A, AR, LIPH, EGF, PRKCB, CYP11B1, CYP2C8, GABRG2, PLCB1, CASP3, WNK3, FOXJ1, FGF2, PGC,
CHDS3, NR0B1, PDP1, GLA, FSTL1, ITCH, DKK1, GFPT1, BDKRB1, IL5, MUC5AC, TOMM20, GJA1, FECH, SPANXB1, ANKRD55, LINGO1, IL2, FADS1, CYP2S1, CHRNA3, CSNK1E, APOE, KCNE1, BLM,
APOH, PER1, TERT, MLH1, ADD2, MIR218-2, BRCA1, CHRM2, ACHE, FTSJ1, PCSK1, KCNJ10, SCD, MMP8, SLC26A2, THPO, UGT1A6, BACE1, IL10, TRIM32, ADRB3, SIRT2, CIDEA, NAT2, ITGA2,
CD19, PARP2, KCNH2, COG6, GSTP1, CBL, BIN1, PAX6, IL12B, CHRM1, RARG, LRP1, XRCC1, WRN, HK1, KEAP1, MPL, SAA1, PRKCZ, PRKAB1, EGR1, GDF9, SERINC2, C1QTNF3, GPT2,
CRY1, CTRC, SMAD7, ATP2B2, PIN1, ADIPQTL3, DRD5, LCT, GCG, GGT2P, P2RX7, PPP3CB, NGFR, TCN1, AOC3, MIR375, MUC16, ATP6AP2, OXSR1, MCAM, EDNRB, GLUD2, APOB, FUT2, CHST3,
TRIM5, SOX9, SLC2A4, HSP90AA1, PROZ, NEUROG3, KLF9, RGS2, HAVCR1, TAC1, PSMB9, FFAR4, TCN2, AGXT2, UTS2, PARP1, IGFBP2, MBL2, ZNF423, TMEM18, AMPD1, IFNB1, AGER, ABCA1, IL6ST,
TFAP2B, SLC33A1, PHOX2B, CCND1, MED12, KCNJ5, TIMP1, SLC25A13, NEFL, DSG2, CP, BLMH, CTNNA3, GC, GSTT1, WNT10A, SERPINA1, PCSK9, GFI1, BGLAP, SLC18A2, SHC1, TP73, KCNS3, CCL11,
INHBA, INSIG2, CXCL10, VWF, ITLN1, PTPN22, SECISBP2, GNPTAB, SOD2, NR3C1, IREB2, KIR2DL3, GNRH1, CDKN1A, SOD1, PIGR, OPN1LW, ALAS1, FOXA3, TLR1, ALDH5A1, EGFR, NOCT, HCRTR1, ADA,
MIRLET7G, LGALS9, CALCRL, NOS2, WNT9A, KCNQ1, BCHE, CYP26A1, BCL2, DEFA3, TMPRSS6, PTEN, SERPINC1, CDKN1B, C5AR2, SLC22A4, HNF1B, MT-CO2, APC, ETS2, HSF1, APOO, CYP2C9, EDN1, PAX4,
CEL, CRHBP, GAK, ZNF804A, OPRM1, INS, CD27, XIAP, LEPR, SIAE, PRSS3, VIPR2, CRH, FLCN, FLG, VEGFD, GP1BA, TNFRSF13B, IGHV1-69, ITGB3, WT1, SLC6A2, RAF1, CTHRC1, GHSR,
GNB1, APRT, SLAMF1, FGF21, LRP2, MAOA, WWC1, SLC23A2, TRIM37, EPHX1, SMPD1, UGT2B7, LGALS3, TRPV3, ADIPOR1, SMN2, MOBP, CNDP1, CTLA4, AGTR1, AFF2, CD6, ELMO1, SREBF1, TXNRD1,
LAMP2, TNFRSF8, SOCS1, PRSS1, CCR3, PSMD3, LOXL1, MFN2, NLRP1, PRKDC, SULF2, SRD5A2, PLA2G7, ITPKB, POU2F1, PDGFRB, CALHM1, SULT1A3, ATP1A1, SORT1, FAIM2, GHR, SLC30A4, DPP4, CASR,
PLAU, IL12A, SELE, PLIN1, CYP1A1, ITPR3, NTRK2, RPS6KB1, BDKRB2, IL33, GDF15, HLA-C, YTHDC1, ICOS, ABCB4, CRHR1, ATRN, COMT, JAK3, PRNP, MAOB, ESR1, SHMT1, COLEC12, MEST,
CD34, ITGAV, XRCC3, AKR1B1, AGMAT, CYP26B1, PYY, SAA2, C1QA, FMR1, KLK10, NR3C1P1, ERVW-1, DRD2, GLYAT, SLC22A5, HLA-DQA1, ABCG2, UCP2, YY1, DDAH1, CYP27B1, HLA-G, PPP1R3A, SCNN1B,
CTF1, GRM2, MOG, F10, C2, CUL4A, PPP3CA, HTR3A, HSPA4, VCAM1, CLEC16A, TSHR, SCGB3A2, SLC6A4, ADM, NPBWR1, GATA2, SDC1, NOTCH1, LMNA, HHEX, TNFSF14, HPX, OLR1, TRB,
SLC11A1, ATP13A2, GNB3, IRF1, RBM20, TH, GABRA3, UGT2B15, PGR, FAAH, HBE1, TIMP2, ARMS2, GSTO2, TBXA2R, HSPA6, VIP, LILRB1, MT-ATP6, MED24, CXCL16, ITGB2, NR1H2, ALDOC, PDLIM5,
ABCB11, DGCR6L, KCNE3, FCER1A, APP, CCR6, LRP6, SFTPD, ASPNAT, DRD4, PER3, CXCR4, HMGB1, SULT4A1, SEPTIN7, S100A9, ITGB1, SLC46A1, DNAH1, ITGA5, IL12RB2, CREB1, CXCR6, NINJ2, DEFA1,
MYPN, FCN2, GFAP, NEUROD1, GLCCI1, ANGPT2, MTTP, TUB, NCF1, BPI, RIPK3, PROCR, MTR, HEXB, HSPA8, NF1, SLC30A6, AZF1, TMEM163, SYVN1, TRPV1, TRPC3, KIT, OPRK1, BTC,
CDH17, CYP2C19, TRPV4, IGFBP1, MYOC, EXOC6B, TLR2, DIO2, NPY, HAS2, TNFSF11, NUCLEOLIN, CD274, TK2, NOTCH3, TNFSF4, LPL, CREM, CPE, NFATC1, AVP, CTNNB1, AKT1, EDA, FST,
SPP1, HBA2, PNPLA2, SLC25A12, PTH, IL22, AREG, STAT1, FCGR2B, HBB, PRLR, APOA4, ABCG5, CYP1A2, MGAT4A, P2RY2, HPRT1, MELTF, AMH, PTGIR, AARS1, PSMD1, MC1R, SLCO1B3, CCL22,
SPINK1, SLCO1B1, XK, NAPSA, IL7, CDH1, DYSF, SLC32A1, HTR2C, ENTPD1, APOA1, GJA5, GNPTG, ERCC2, CDHR5, BCL2L1, TPH1, MMP3, SOD3, SLC16A2, PROS1, NPY2R, NPR2, CLDN1, HRAS,
MAPK8, ADAM33, SLC30A1, KCNC3, HIF1A, ATP4B, CD68, MIR26A1, ANK1, NR1H3, FMO3, CCN2, CXCR3, VAPB, TNFRSF11B, ANXA2, ACACA, TFPI, ID1, ACAT1, S100B, HBA1, ST8SIA1, MT-ATP8, TSPO,
SQSTM1, THBD, SIRT1, RGS19, JAG1, CHI3L1, AVPR2, F3, NR4A1, CCK, SPANXC, CCL3, HNF1A, ATXN2, THAP1, IL16, OPA1, DNASE1, SLC22A12, CCP110, TNFRSF4, CD3E, CD200R1, LMBR1, HTR3B,
GRIN2A, MIR126, ITGA4, TP53, MTERF1, APBB1, CPT1B, HP, PPARA, ADORA2A, LIPE, UGT1A1, CTSD, DCX, EPAS1, PNPLA6, POMC, LRRK2, HMOX1, ANGPT1, SOAT2, FERMT3, NQO1, TLR6, PLTP,
C4A, SLC13A5, P2RY12, ADAR, LHX3, COL1A2, LCAT, ADIPOQ, PPP1R1B, HTR6, USP40, HTR1B, ATM, FGB, SORL1, NPPC, RHBDF2, PER2, KIF21A, NAMPT, GP1BB, MAPT, TTR, GCK, PLAT,
NLRC4, CD28, IDE, NR0B2, DKK2, IL4, AXIN2, APOM, DNMT1, WFDC2, DGCR2, TCF7L2, ANGPTL6, NEDD4L, CD40, CEACAM1, PF4, FGF23, MGMT, CX3CL1, CHRNA5, IL1A, DOT1L, RGS4, FCGR3B,
GABRA1, SLC24A5, IGF2BP2, MUC5B, DEFB4A, GPX1, HCRT, PIK3CD, WFS1, DPYD, MSTN, AIMP1, AGT, B2M, TNF, STIP1, CD44, OPN1MW, CYP2B6, CHRNA4, NGF, SLC1A2, MIR27A, SLC30A8, FNDC5,
AAAS, HOXB13, JAK1, NKAIN1, FCGR2A, ANGPTL3, CAV3, NOS3, DAOA, CD96, FGA, SPAG5, LPIN1, BAX, RASSF1, TMEM79, UGT1A9, SST, APOC1, ADH4, SERPINA12
